microRNA set: ASNA1
Species: Homo sapiens
Database: miEAA, NPInter mature

microRNAs (19):
- hsa-miR-203a-3p
- hsa-miR-365a-3p
- hsa-miR-652-3p
- hsa-miR-885-3p
- hsa-miR-363-3p
- hsa-miR-19a-3p
- hsa-miR-19b-1-5p
- hsa-miR-4260
- hsa-miR-324-3p
- hsa-miR-296-3p
- hsa-miR-1913
- hsa-miR-2113
- hsa-miR-92a-2-5p
- hsa-miR-328-3p
- hsa-miR-92a-1-5p
- hsa-miR-574-3p
- hsa-miR-185-3p
- hsa-miR-149-3p
- hsa-miR-762
